regulation of floral meristem growth
Arabidopsis thaliana, Gene Ontology annotations

Any process involved in maintaining the size and shape of a floral meristem.

Identifier: GO:0010080
Synonyms: regulation of floral meristem size
Parent terms: is a regulation of meristem growth; is a regulation of reproductive process
Regulates: regulates floral meristem growth
Aspect: biological process
Evidence codes: IMP mutant phenotype

Genes annotated directly (3):
- AIL6 (AINTEGUMENTA-like 6): acts upstream of or within, IMP PMID:19542297
- AMP1 (Peptidase M28 family protein): involved in, IMP PMID:21434423
- ULT1 (Developmental regulator, ULTRAPETALA): acts upstream of or within, IMP PMID:11262233
